Gene set: urticaria
Species: Homo sapiens
Database: Harmonizome dataset HPO Gene-Disease Associations
Description: Urticaria is a kind of skin rash notable for pale red, raised, itchy bumps that might also cause a burning or stinging sensation. It is often but not necessarily caused by an allergic reaction. (Experimental Factor Ontology, EFO_0005531)
Link: http://compbio.charite.de/hpoweb/showterm?id=HP:0001025
Set type: phenotype
Association: gene-phenotype associations by mapping disease genes to disease phenotypes
Measurement: association by data aggregation

Genes (34):
- NCF1 (neutrophil cytosolic factor 1)
- WNT10A (Wnt family member 10A)
- ANTXR2 (ANTXR cell adhesion molecule 2)
- NCF4 (neutrophil cytosolic factor 4)
- PIGT (phosphatidylinositol glycan anchor biosynthesis class T)
- CYBB (cytochrome b-245 beta chain)
- ALAS2 (5'-aminolevulinate synthase 2)
- MVK (mevalonate kinase)
- PDGFRA (platelet derived growth factor receptor alpha)
- MBTPS2 (membrane bound transcription factor peptidase, site 2)
- CBS (cystathionine beta-synthase)
- SDHB (succinate dehydrogenase complex iron sulfur subunit B)
- CYBA (cytochrome b-245 alpha chain)
- NLRP3 (NLR family pyrin domain containing 3)
- CASP10 (caspase 10)
- SDHC (succinate dehydrogenase complex subunit C)
- FERMT1 (FERM domain containing kindlin 1)
- FASLG (Fas ligand)
- WIPF1 (WAS/WASL interacting protein family member 1)
- HLA-DQB1 (major histocompatibility complex, class II, DQ beta 1)
- ELOVL4 (ELOVL fatty acid elongase 4)
- GJB2 (gap junction protein beta 2)
- NCF2 (neutrophil cytosolic factor 2)
- ALDH3A2 (aldehyde dehydrogenase 3 family member A2)
- NLRP12 (NLR family pyrin domain containing 12)
- MYD88 (MYD88 innate immune signal transduction adaptor)
- WAS (WASP actin nucleation promoting factor)
- KIT (KIT proto-oncogene, receptor tyrosine kinase)
- GJB6 (gap junction protein beta 6)
- SF3B4 (splicing factor 3b subunit 4)
- FECH (ferrochelatase)
- FAS (Fas cell surface death receptor)
- HLA-DRB1 (major histocompatibility complex, class II, DR beta 1)
- SPINK5 (serine peptidase inhibitor Kazal type 5)
